Disease: Rothmund-Thomson Syndrome Type 1
Species: Rattus norvegicus
Database: Rat Genome Database disease ontology annotations
Identifier: DOID:9003349
Synonyms: poikiloderma atrophicans and cataract; Rothmund-Thomson syndrome 1; RTS1
Parent terms: is a Rothmund-Thomson syndrome
Evidence codes: ISO sequence orthology

Genes annotated directly (1):
- Anapc1 (anaphase promoting complex subunit 1): ISO from OMIM; ISO from ClinVar PMID:25741868
